Organism: Saccharomyces cerevisiae S288C
Source: Gene Ontology annotations
Aspect: molecular function
Evidence codes: IBA biological aspect of ancestor; IDA direct assay; IGI genetic interaction; IMP mutant phenotype

Genes annotated directly (2):
- SAM3 (bifunctional polyamine/amino acid permease SAM3): enables, IMP PMID:10497160
- PET8 (Pet8p): enables, IDA PMID:14609944; IGI with SAM1 PMID:14609944; IMP PMID:14609944; IBA

GO term: S-adenosyl-L-methionine transmembrane transporter activity
Enables the transfer of S-adenosylmethionine from one side of a membrane to the other. S-adenosylmethionine is S-(5'-adenosyl)-L-methionine, an important intermediate in one-carbon metabolism.
Identifier: GO:0000095
Synonyms: S-adenosyl methionine permease activity; S-adenosyl methionine transporter activity; S-adenosylmethionine permease activity; S-adenosylmethionine transmembrane transporter activity; SAM transmembrane transporter activity
Parent terms: is a sulfur compound transmembrane transporter activity
